# N-acetylglucosaminyl-proteoglycan 4-beta-glucuronosyltransferase activity

Organism: Sus scrofa
Source: Gene Ontology annotations
Aspect: molecular function
Evidence codes: IBA biological aspect of ancestor; IEA electronic annotation

Catalysis of the reaction: 3-O-{alpha-D-GlcNAc-[(1->4)-beta-D-GlcA-(1->4)-alpha-D-GlcNAc](n)-(1->4)-beta-D-GlcA-(1->3)-beta-D-Gal-(1->3)-beta-D-Gal-(1->4)-beta-D-Xyl}-L-seryl-[protein] + UDP-alpha-D-glucuronate = 3-O-{[(1->4)-beta-D-GlcA-(1->4)-alpha-D-GlcNAc](n+1)-(1->4)-beta-D-GlcA-(1->3)-beta-D-Gal-(1->3)-beta-D-Gal-(1->4)-beta-D-Xyl}-L-seryl-[protein] + H+ + UDP.

Genes annotated directly (2):
- EXT1 (exostosin glycosyltransferase 1): enables, IEA
- EXT2 (exostosin glycosyltransferase 2): enables, IBA

Identifier: GO:0050509
Synonyms: N-acetylglucosaminyl-proteoglycan 4-b-glucuronosyltransferase activity
Parent terms: is a glucuronosyltransferase activity
